GO term: polyphosphate biosynthetic process
Species: Schizosaccharomyces pombe
Database: Gene Ontology annotations
Description: The chemical reactions and pathways resulting in the formation of a polyphosphate, the anion or salt of polyphosphoric acid.
Identifier: GO:0006799
Synonyms: polyphosphate anabolism; polyphosphate biosynthesis; polyphosphate formation; polyphosphate synthesis
Parent terms: is a polyphosphate metabolic process; is a biosynthetic process
Aspect: biological process
Evidence codes: IBA biological aspect of ancestor; IEA electronic annotation; IMP mutant phenotype; ISO sequence orthology

Genes annotated directly (3):
- nrf1 (vacuolar transporter chaperone (VTC) complex, GTPase regulator subunit Nrf1): involved in, ISO
- vtc2 (polyphosphate synthetase): involved in, IMP PMID:34147496; IBA; IEA
- vtc4 (transporter chaperone complex subunit vtc4): involved in, IMP PMID:35012333; IBA; IEA
